Rothmund-Thomson Syndrome Type 1
Homo sapiens, Rat Genome Database disease ontology annotations

Identifier: DOID:9003349
Synonyms: poikiloderma atrophicans and cataract; Rothmund-Thomson syndrome 1; RTS1
Parent terms: is a Rothmund-Thomson syndrome
Evidence codes: IAGP association of genotype and phenotype

Genes annotated directly (1):
- ANAPC1 (anaphase promoting complex subunit 1): IAGP from ClinVar; IAGP from OMIM; IAGP from ClinVar PMID:25741868
